# adipose brown

Organism: Mus musculus
Source: Enrichr library Mouse Gene Atlas
Set type: genes expressed above or below average in a tissue or tissue sample
Resource: http://biogps.org/downloads/

Genes (455):
2810414N06Rik, 4732419C18Rik, 5430421B17, 9130214F15Rik, 9430085L16Rik, 9630013D21Rik, A530016L24Rik, A530053G22Rik, AA415398, AA536887, Aacs, Abcb8, Abcd2, Abhd5, Acaa2, Acaca, Acacb, Acad11, Acad12, Acad8, Acadl, Acadm, Acads, Acadvl, Acat1,
Acbd4, Acly, Aco2, Acot11, Acsf3, Acsl1, Acss2, Acta1, Acvr1c, Adamts12, Adcy3, Adhfe1, Adig, Adipoq, Adipor2, Adissp, Adra1a, Adrb3, Afg1l, Afg3l2, Agpat2, AI316807, AI428898, Aifm2, Ak3,
Akap1, Akt2, Alg9, Angptl4, Angptl8, Aoc3, Aox1, Aplp2, Apmap, Apol6, Apool, Aqp7, Arhgef12, Art3, Atp5mf, Atpaf2, AU015536, Auh, B230114P17Rik, B3galt2, BB144871, BC013529, BC028777, BC029214, BC034902,
BC038331, Bche, Bckdha, Bckdhb, Bola3, Bscl2, C030006K11Rik, C1qtnf12, C330018D20Rik, C78515, Ca3, Ca5b, Cbr4, Ccdc69, Cd1d1, Cd209g, Cd300lg, Cd59a, Cdadc1, Cdc50c, Cdo1, Cebpa, Ces1d, Cfd, Chchd3,
Chkb, Chpt1, Cib2, Cidea, Cidec, Cisd3, Clmb, Clpp, Clstn3, Cluh, Clybl, Cmc1, Cnnm2, Coa8, Cog4, Coq5, Coq6, Coq7, Coq8a, Cox19, Cox5b, Cox6b1, Cox8b, Cped1, Cpt2,
Crat, Crls1, Cs, Ctcflos, Cyc1, Cyp1a1, D030063E12, D3Ertd751e, Dbi, Dbt, Dcun1d3, Ddhd2, Ddo, Decr1, Deptor, Dgat1, Dgat2, Dhdh, Dhrs7, Dhrs7b, Dlat, Dlc1, Dlst, Dmrt2, Dnaja3,
Dnajc15, Dnajc28, Dnajc4, Dolk, Dpt, E130014H10Rik, Ebf2, Ech1, Echdc1, Echdc3, Echs1, Eci1, Ecsit, Eef1akmt1, Eif4e3, Eif4ebp1, Elmod3, Elovl6, Emc6, Endog, Etfa, Etfb, Etfdh, Etfrf1, Fabp4,
Fam13a, Fasn, Fastkd1, Fbxo21, Fcor, Fgfrl1, Fh1, Fibp, Fitm2, Fmc1, Fmo1, Foxred1, Fzd4, G0s2, Ganc, Gatd3a, Gbe1, Ghr, Gid4, Cycs, Gm4285, Gnpat, Gpam, Gpd1, Gpd2,
Gpihbp1, Gpx4, Grpel1, Gsc, Gstz1, H4c8, Hacd2, Hadh, Hadha, Hadhb, Hcar1, Hibadh, Hibch, Hint3, Hoxc4, Hoxc5, Hsdl2, Iars2, Idh3a, Idh3b, Idh3g, Ifi27, Immp2l, Immt, Inca1,
Irs3, Isca2, Itpr2, Ivd, Kcnk3, Kcp, Kdg4, Klb, Krt36, L3hypdh, Lars2, Dld, Letm1, Letmd1, Lgals12, Lias, Lipe, Lipt1, Lmtk3, LOC100502829, LOC100503148, LOC100504674, Lpin1, Ltc4s, Magea7-ps,
Mccc1, Mccc2, Mcee, Mcrip2, Mecr, Mfsd8, Mgl2, Mgll, Miga2, Mims1, Mknk2, Mmaa, Mmab, Mmd, Mmut, Mpc2, Mrap, Mrpl16, Mrpl30, Mrpl34, Mrpl47, Mrps7, Mtch2, Mtif2, Mtres1,
Mtus1, Mtx2, Nat1, Ndufa10, Ndufa6, Ndufa7, Ndufa9, Ndufab1, Ndufaf1, Ndufb3, Ndufb5, Ndufb6, Ndufb8, Ndufb9, Ndufc1, Ndufs1, Ndufs2, Ndufs3, Ndufs4, Ndufs5, Ndufs8, Ndufv1, Nfia, Nlrp9c, Nnmt,
Nos3, Nphp1, Nr1d1, Nrg4, Ntrk3, Nudt13, Ogdh, Opa1, Ophn1, Oplah, Opn3, Or4e5, Ormdl3, Osbpl3, Otop1, Oxld1, Oxnad1, P2rx5, Pcca, Pccb, Pck1, Pcmtd1, Pcx, Pdha1, Pdhb,
Pdhx, Pdk4, Pdpr, Pex13, Pex14, Pex16, Pex19, Pex3, Pex6, Pfkfb1, Pfkfb3, Pfkl, Phlda3, Pigl, Pigyl, Plaat3, Plin4, Plin5, Pnkd, Pnldc1, Pnpla2, Pnpla3, Pnpla8, Poldip2, Pon3,
Ppa1, Ppara, Pparg, Ppargc1b, Ppm1m, Ppp1r3d, Ppp2r1b, Ppp2r5a, Prkar2b, Prkd1, Prxl2a, Ptges2, Ptgr2, Ptgr3, Ptp4a1, Pts, Pygl, Ralgapa2, Rasl12, Retn, Retnla, Rflna, Rgcc, Rhof, Rmdn1,
Rmnd1, Rpe, Rreb1, Rtn4ip1, S100a13, Samm50, Cd36, Scd1, Sdha, Sdhb, Sdhc, Sdhd, Serpina3c, Sgta, Sh2b2, Sh3pxd2a, Sik2, Slc1a3, Slc1a5, Slc25a1, Slc25a19, Slc25a20, Slc25a32, Slc25a35, Slc25a42,
Slc25a44, Slc25a51, Slc2a4, Slc36a2, Smyd1, Sntb1, Acat2, Sorbs1, Sort1, Sox6os, Spaar, Srebf1, Steap4, Stimate, Sucla2, Suclg1, Taldo1, Tbc1d7, Me1, Thrsp, Timm44, Timm50, Tkt, Tlcd1, Tmem120a,
Tmem120b, Tmem134, Tmem135, Tmem143, Tmem70, Tmem79, Tmem88, Tnni1, Tob2, Trap1, Tspan12, Tspan18, Tufm, Txlng, Tysnd1, Uck1, Ucp1, Ucp3, Uqcc1, Uqcr10, Uqcr11, Uqcrb, Uqcrc1, Uqcrc2, Uqcrfs1,
Uqcrh, Uqcrq, Vwa8, Yjefn3, Zfp763
